Set: Vitamin D Represses Transcription
Species: Homo sapiens
Database: Enrichr library Elsevier Pathway Collection
Set type: genes taking part in a curated pathway
Resource: http://www.transgene.ru/disease-pathways/

Genes (15):
BAZ1B, CHAF1A, CYP27B1, DNMT1, DNMT3A, HDAC3, NCOR2, PTH, RXRA, SMARCA2, SMARCA4, SMARCC1, TCF3, TOP2B, VDR
